SLC35B2
Homo sapiens, miEAA, miRTarBase mature

microRNAs (8):
hsa-miR-103a-3p hsa-miR-16-5p hsa-miR-24-3p hsa-miR-3921 hsa-miR-4522 hsa-miR-4653-5p hsa-miR-4714-5p hsa-miR-483-5p
